Organism: Caenorhabditis elegans
Source: WormEnrichr library GO Biological Process GeneRIF Predicted zscore
Set type: genes predicted for the term from their co-expression with genes already linked to it

Genes (200):
ani-1 ani-2 apc-1 aptf-3 ari-1.4 aspm-1 athp-1 athp-2 bltp-2 brf-1 btf-1 C08F8.3 C27D9.1 C27F2.7 C28A5.1 C30G12.6 C49F5.6 C50B6.3 C50F2.2 cbd-1 cep-1 chs-1 citk-2 cku-70 clk-2
coh-3 coh-4 cpb-3 ctf-4 cye-1 czw-1 D1044.6 deps-1 dgtr-1 dna-2 dnsn-1 drp-1 drsh-1 dsb-2 duo-1 duo-3 ect-2 egg-3 ego-1 eri-1 F25G6.9 F26G1.1 F33E11.3 F45F2.10 F46B6.5
F54E12.2 F55A11.4 F56C9.6 F56D2.2 gla-3 gld-3 glh-3 glp-1 gon-14 gon-4 gsox-1 H04D03.2 H05L14.2 har-2 hcp-1 hcp-2 hcp-4 herd-1 heri-1 him-1 him-17 hira-1 hpo-40 hrde-1 hrpk-2
hsr-9 htp-3 icp-1 ifet-1 ima-1 ima-2 ints-2 ints-7 isw-1 K05C4.4 K09D9.12 K09E3.7 K11H3.4 K11H3.8 K12D12.5 klc-1 klp-19 lex-1 lotr-1 M116.5 mbtr-1 mcm-10 mcm-2 mcm-3 mel-28
memi-1 memi-2 met-2 mip-1 mip-2 mre-11 msh-2 msh-6 mus-101 mut-7 nasp-2 nefr-1 nemp-1 nmy-2 nop-1 nos-1 npp-10 npp-14 npp-15 npp-21 npp-3 npp-6 npp-9 ntl-2.2 orc-1
orc-4 pash-1 pgap-1 pid-5 plk-1 pold-1 pole-1 polq-1 puf-11 puf-5 puf-8 R06C7.2 R10H10.7 R119.1 R11D1.1 rad-50 rad-54.L rcor-1 rev-3 rga-3 rif-1.1 rme-2 rmh-1 rnr-1 rod-1
rpn-2 rrf-3 rtel-1 scc-1 sep-1 set-24 set-5 sin-3 smc-4 smc-5 smc-6 smgl-2 snpc-4 spd-2 spd-5 spt-16 srgp-1 such-1 sumv-1 sun-1 T05F1.2 T07C4.3 T16G12.6 T26A5.2 tbc-2
tbcd-1 tim-1 tpp-2 ubq-1 ubr-5 W03C9.2 W05F2.6 wago-1 wdr-5.3 wee-1.3 wrn-1 xnd-1 xpf-1 Y110A7A.9 Y119C1A.1 Y37H2A.18 Y43E12A.3 Y57A10A.1 ythc-2 zim-3 ZK973.1 ztf-20 zwl-1 zyg-12 zyg-9

Gene set: DNA replication checkpoint (GO:0000076)
